microRNA set: regulation of synapse structural plasticity (GO:0051823)
Species: Mus musculus
Database: miEAA, GO Annotations indirect mature

microRNAs (40):
- mmu-miR-340-5p
- mmu-miR-324-3p
- mmu-miR-152-3p
- mmu-miR-19b-3p
- mmu-miR-301a-3p
- mmu-miR-546
- mmu-miR-466k
- mmu-miR-148a-3p
- mmu-miR-148b-3p
- mmu-miR-26a-5p
- mmu-miR-10b-5p
- mmu-miR-706
- mmu-miR-466l-5p
- mmu-miR-130b-3p
- mmu-miR-1892
- mmu-miR-665-3p
- mmu-miR-5120
- mmu-miR-466q
- mmu-miR-466f-3p
- mmu-miR-3089-5p
- mmu-miR-297a-5p
- mmu-miR-301b-3p
- mmu-miR-15a-5p
- mmu-miR-672-3p
- mmu-miR-669c-3p
- mmu-miR-128-3p
- mmu-miR-467f
- mmu-miR-542-3p
- mmu-miR-466d-5p
- mmu-miR-1195
- mmu-miR-3100-3p
- mmu-miR-466i-5p
- mmu-miR-804
- mmu-miR-19a-3p
- mmu-miR-3074-2-3p
- mmu-miR-181a-5p
- mmu-miR-130a-3p
- mmu-miR-10a-5p
- mmu-miR-214-3p
- mmu-miR-761
